Gene set: KHDRBS2
Species: Homo sapiens
Database: Enrichr library BioPlex 2017
Set type: proteins that physically interact with the named protein or belong to its complex
Resource: http://bioplex.hms.harvard.edu/

Genes (26):
ACAA1, ACAD11, ACOX1, ATG7, AURKA, BTRC, CAPG, COP1, CRBN, CTC1, CUL1, FBXW11, FOXA3, KHDRBS1, KHDRBS3, KLHL42, MAPK3, MVK, NAGK, PLCG1, PTER, SUPT5H, SUZ12, USP7, WDR45B,
YRDC
